Disease: Cerebral hypomyelination
Species: Homo sapiens
Database: DisGeNET, all sources
UMLS: C2677328
Class: Finding

Score 0.3 or more (1):
RARS1

Score 0.1 to 0.3 (28):
ADSL, CYB5A, CYB5R3, EIF2B1, SOX10, STXBP1, TBCD, SLC25A12, EIF2B4, EIF2B3, EIF2B2, EIF2B5, PIGL, RUBCN, BCAP31, TUBB4A, PHGDH, PGAP2, SEPSECS, PIGV, POLR3B, VPS11, GJC2, HYCC1, PIGO,
PIGY, PGAP3, PIGW
